Set: Methotrexate
Species: Homo sapiens
Database: Enrichr library PhenGenI Association 2021
Set type: genes mapped to variants associated with a trait
Resource: https://www.ncbi.nlm.nih.gov/gap/phegeni

Genes (23):
- RPL35AP7 (ribosomal protein L35a pseudogene 7)
- ANO4 (anoctamin 4)
- CACNA1I (calcium voltage-gated channel subunit alpha1 I)
- ANGPTL5 (angiopoietin like 5)
- HPRT1P2 (hypoxanthine phosphoribosyltransferase 1 pseudogene 2)
- ZMIZ1 (zinc finger MIZ-type containing 1)
- ARL14 (ARF like GTPase 14)
- PTPRM (protein tyrosine phosphatase receptor type M)
- CYTH4 (cytohesin 4)
- RPL19P11 (ribosomal protein L19 pseudogene 11)
- HNRNPA1P36 (heterogeneous nuclear ribonucleoprotein A1 pseudogene 36)
- LINC00977 (long independently transcribed non-coding RNA 977)
- RPL31P59 (ribosomal protein L31 pseudogene 59)
- PPM1L (protein phosphatase, Mg2+/Mn2+ dependent 1L)
- HNRNPA1P4 (heterogeneous nuclear ribonucleoprotein A1 pseudogene 4)
- SLCO1B1 (solute carrier organic anion transporter family member 1B1)
- LINC00824 (long independently transcribed non-coding RNA 824)
- LMX1A (LIM homeobox transcription factor 1 alpha)
- CSMD1 (CUB and Sushi multiple domains 1)
- GABRB3 (gamma-aminobutyric acid type A receptor subunit beta3)
- CTTNBP2 (cortactin binding protein 2)
- IGLJCOR18 (immunoglobulin lambda joining-constant/OR18 (pseudogene))
- CMKLR1 (chemerin chemokine-like receptor 1)
